ZNF318 (Homo sapiens): relations recorded in MSigDB transcription factor motif sets

ZNF318 has its expression controlled by E2F1; MAX; MYC; YY1; ZIC1.